Organism: Rattus norvegicus
Source: miEAA, miRTarBase mature

microRNAs (1):
- rno-miR-142-5p

microRNA set: BTG3
